Amniotic Bands
Homo sapiens, DisGeNET, all sources

UMLS: C1527388
Class: Congenital Abnormality

Score 0.1 to 0.3 (6):
GJB2, GLE1, LORICRIN, POMP, FERMT1, SMARCAD1
